Organism: Xenopus tropicalis
Source: Alliance of Genome Resources disease annotations
Evidence codes: IEA electronic annotation

Associated genes (1):
- ercc6 (excision repair cross-complementation group 6): implicated via orthology, IEA based on ERCC6 (Hsa)

Disease: De Sanctis-Cacchione syndrome
A xeroderma pigmentosum characterized by xeroderma pigmentosum, short stature, intellectual disabilities, and progressive neurologic degeneration.
Identifier: DOID:0112158
Synonyms: Desanctis-Cacchione Syndrome; xeroderma pigmentosum, mental deficiency, dwarfism, and gonadal hypoplasia; xeroderma pigmentosum with neurologic manifestation; xerodermic idiocy of de Sanctis and Cacchione
Parent terms: is a xeroderma pigmentosum; is a intellectual disability; is a hypogonadism; is a Dwarfism
